# GO0006376 mrna splice site selection

Organism: Rattus norvegicus
Source: miEAA, miRWalk GO mature

microRNAs (2):
- rno-miR-144-3p
- rno-miR-451-5p
